Organism: Xenopus laevis
Source: Xenbase phenotype annotations

Genes whose perturbation gives this phenotype (4):
- sipa1l3.L (signal induced proliferation associated 1 like 3 L homeolog): morpholino injection PMID:27993984
- sipa1l3.S (signal induced proliferation associated 1 like 3 S homeolog): morpholino injection PMID:27993984
- epha4.S (EPH receptor A4 S homeolog): morpholino injection PMID:27993984
- epha4.L (EPH receptor A4 L homeolog): morpholino injection PMID:27993984

Phenotype: abnormally localised retinal inner nuclear layer
An abnormally localised retinal inner nuclear layer.
Identifier: XPO:0127581
Synonyms: abnormal position of retinal inner nuclear layer
